Organism: Macaca mulatta
Source: Gene Ontology annotations
Aspect: cellular component
Evidence codes: IEA electronic annotation

Genes annotated directly (2):
- NLRP6 (NLR family pyrin domain containing 6): part of, IEA
- PYCARD (PYD and CARD domain containing): part of, IEA

GO term: NLRP6 inflammasome complex
An inflammasome complex that consists of NLRP6, PYCARD/ASC and caspase-1 or caspase-4/caspase-11.
Identifier: GO:0140738
Parent terms: is a canonical inflammasome complex
